Gene class: Cell cycle
Species: Homo sapiens
Database: Human Protein Atlas

Genes (660):
CEP63, RBM38, DIS3L2, INCENP, ZW10, CDKN3, MCM3, SMC1A, CNTRL, CETN2, CUZD1, SIRT2, VPS4B, SYCP2, AURKA, RPS6KA1, REEP4, CROCC, GADD45GIP1, E2F6, ZNF207, NEK6, RCC1, MAD2L2, TRNP1,
MAEA, GAS1, KLHDC8B, SPAG5, CD2AP, NEK4, CENPT, TACC1, SEPTIN7, WAPL, STAG1, OIP5, MLF1, HACE1, ANAPC1, MAU2, BOD1, CHEK2, CDKN1C, FYRD1, THAP5, CHAF1A, ZMYND11, CABLES2, CLSPN,
IKZF1, NSUN2, CIT, KHDRBS1, NCAPD2, SUV39H2, PPP1CA, NEK2, DCDC1, KLHL9, SPC24, CDCA3, DMC1, CDK3, ZBTB49, NUP37, ANAPC15, RAB11FIP3, ING4, CDCA5, ZC3HC1, RBL2, BRSK1, BRINP1, TXLNG,
CDC14A, RAN, SPECC1L, SMC1B, BRCC3, MAPK13, TUSC2, BIRC5, MAPK12, DDIAS, HAUS7, CSNK1A1, SMC4, CSNK2A1, PHF13, RASSF2, MARVELD1, ECT2, SEPTIN2, KLK10, RIOK2, HMG20B, MTCL1, BRINP3, TTC19,
CDK7, CETN3, LIG3, TICRR, PIM1, RALB, MCTS1, TNKS, PPP1CB, PRC1, PSME3, MAPK1, SYCP3, FANCD2, NCAPH, PIMREG, CAMK1, SAPCD2, CDC25B, MAPK7, SMC2, SPOUT1, FOXN3, MAP3K8, RCC2,
SENP5, CUL4B, CCNH, PPP6C, USP9X, ANAPC2, SNX18, TAF1L, MCIDAS, ARL8B, CENPC, NCAPG, CDC25A, SPAG8, RAD50, MIS18BP1, STK11, BIRC6, CNTROB, RCBTB1, CHAF1B, SACK1D, CCAR2, CCNE1, PSRC1,
SPDYA, PDS5B, PLK3, ANLN, HASPIN, TPR, RPS6KB1, RECQL5, ZWINT, TTC28, ANKLE2, CDC6, CINP, CDK11A, DYRK3, ZNF16, CEP164, GADD45A, BORA, MTBP, MCM4, KIF2C, BRINP2, CLTA, WTAP,
GOLGA2, LIG1, HAUS1, FAM107A, LZTS2, MKI67, CCNF, PRNP, TXNL4A, KATNA1, BOD1L2, CCNO, ARHGEF2, CDC25C, KMT2E, MNAT1, ANXA11, KLHL22, USP8, E2F1, DCLRE1A, PKN2, GMNN, HAUS6, EIF2AK4,
RNF8, NCAPD3, PPM1D, AMBRA1, FBXO5, CDC73, DYNLT3, POGZ, ATM, PHF8, CCNT2, MAPRE2, HMCN1, RGS14, ZFYVE26, SKA2, NSL1, CDK2, DBF4B, MAD2L1, GSPT2, TET2, APPL2, PARD3, DSN1,
BLCAP, SPDYC, PPP1R1C, CENPS, SON, RUVBL1, CGRRF1, SMC5, USP17L2, TENT4B, ESCO2, PELO, UHRF1, SSNA1, DBF4, SKA1, CDK4, LMLN, EML4, PRR5, MAPRE3, CDC45, CCDC124, GNAI2, UHRF2,
LIN54, NEDD9, RB1CC1, KIF13A, CENPE, KIF18B, PDCD2L, LIG4, CCPG1, MASTL, KLLN, E2F7, E2F3, CDC7, CENPX, APPL1, ANAPC4, MAD1L1, SNX9, ANAPC7, TACC3, TERF2, SMARCB1, NR3C1, CHEK1,
CKS1B, RHNO1, ITGB3BP, PARD6B, BABAM2, NEDD1, SPDL1, RACGAP1, SEPTIN6, CDKN2C, PDCD6IP, USP37, TFDP2, CDK1, KLHL18, CCSAP, REEP3, CHTF8, DMTF1, SEPTIN14, TFDP1, RB1, KATNB1, UBE2I, UBE2C,
USP16, NSMCE2, JTB, GAS2, CCND3, SIAH2, TRIM39, VPS4A, ZNF830, HELLS, RAD21, SPIN2A, NBN, ANKRD53, EVI5, BUB1B, MAP10, MAP9, TPX2, SRC, RPS6KA3, NUSAP1, TP73, PARD6A, KLHL21,
CACUL1, KNSTRN, RBBP4, CKAP5, CEP250, SPIN1, HJURP, SYCE2, CIB1, DUSP1, NUDC, SPAST, SYCP1, BCCIP, CDK6, CDKN2A, CTDP1, UBE2S, PIK3C3, FAM32A, PLK5, KCTD11, MYOG, KIF11, CCNY,
PRCC, RASSF1, SASS6, RGCC, UBA3, NEK9, TP53, MCM7, MDC1, RAD17, ZNRD2, CREBL2, STEAP3, CDC16, VASH1, AHCTF1, PPP1CC, CDKN1B, USP50, NEK3, CCNB2, CENPV, CDT1, CDCA8, THAP1,
LATS2, CHTF18, BEX2, GPER1, DYNC1H1, EP300, MPLKIP, AJUBA, CCNK, LRRCC1, RFPL1, CDK11B, SMC3, STAG3, ZFYVE19, SDE2, GNAI1, MAPK3, CCDC66, CCNA1, PYHIN1, USP22, STK10, CCNDBP1, NUMA1,
INSM1, ENTR1, CETN1, TMPRSS11A, SEH1L, FOXO4, WDR6, TPPP, MITD1, KIF2B, ANAPC13, MRPL41, SEPTIN1, NUF2, PPP2R2D, KIFC1, MISP, DAB2IP, GNAI3, BUB1, E2F4, TM4SF5, SEPTIN10, INO80, CCND1,
PDS5A, CCNB1, MCMBP, CHMP1A, SNX33, KAT2B, PRKCE, MAPK6, SKA3, RABGAP1, HEPACAM2, USP39, CHFR, CDK20, YTHDF2, BANP, FSD1, USP3, BABAM1, KIF23, EID1, RPS3, PCNP, CCNB3, USP2,
MAPK4, FIGN, CENPF, PIN1, NAE1, CABLES1, CDC20, MCM6, STRADB, BECN1, SIAH1, RAE1, HAUS4, CCNT1, CCNE2, SEPTIN4, STAG2, FBXO31, KDM8, FBXL7, SEPTIN3, TRIOBP, SUV39H1, KNL1, CDC5L,
FOXM1, CCAR1, MAPRE1, BRSK2, SEPTIN5, ENSA, RAB11A, PAK4, MCM5, MCM8, CSNK2A2, RHOA, POC5, ABRAXAS2, LLGL2, CKAP2, URGCP, CHMP3, CDC34, E2F8, ARL3, BRD7, RBBP8, CHMP1B, CLTC,
ARL8A, CDK2AP1, E4F1, E2F2, VRK1, TSG101, BRCA2, ARL2, CDK5, BUB3, KIF20B, MELK, TP53BP2, HAUS2, ANAPC10, NDE1, LIN9, NASP, RASSF4, DDIT3, CLASP2, TMEM250, STRADA, SETDB2, RACK1,
KIF2A, NUP43, ANAPC11, ATXN10, PTP4A1, GPSM2, CCND2, KMT5A, DCTN3, NRDE2, NPAT, ZWILCH, AVPI1, DCTN1, IST1, PKMYT1, ANAPC5, ACTR8, PLK1, CDC23, CENPW, DYNLT1, TLK1, CEP131, TLK2,
SGO2, SEPTIN12, SPC25, INTS13, WASL, GAK, NUPR2, CCNA2, AURKC, BRCA1, NDC80, SIK1, TIPIN, TIMELESS, EPB41L2, ARPP19, MAP3K20, RINT1, PARD6G, TEX14, CDKN1A, APEX2, HCFC1, EML3, HMGA2,
LZTS1, MIS18A, HEPACAM, EPB41, SYCE3, RIF1, FZR1, SGO1, SMPD3, CEP55, CTCFL, MTCL2, TSPYL2, PIM3, NEK11, KNTC1, PIM2, GMNC, ASPM, NCAPG2, AHR, SPIN2B, CCNG2, DYNC1LI1, CDKN2D,
CENPA, CDK14, HAUS3, CGREF1, SEPTIN9, CYLD, CKS2, TXNL4B, KLHL42, NIPBL, TRIM21, FBXW11, DSCC1, MIS12, CLASP1, TERF1, PAFAH1B1, LATS1, FANCI, SPICE1, USP44, SYCE1, ARF6, AURKB, RGS2,
ERH, KRT18, MLH1, TAF1, HAUS8, H2AX, PRKCD, RALA, WEE1, CDCA2, MICAL3, PMF1, STOX1, KLHL13, MCM2, ERCC6L, SGSM3, HAUS5, ESCO1, ANAPC16, MARK4, TXNIP, CCNG1, ING1, HNRNPU,
BIN3, CDKN2B, PARD3B, PTTG1, SEPTIN11, NEK1, CUL3, DLGAP5, RBL1, CDC26
